Relations of Homo sapiens GNB5 in curated interaction databases, through Pathway Commons

GNB5 interacts with AARSD1 (IntAct) [PMID 25036637]; ANXA7 (IntAct/BioGRID) [PMID 21900206]; APP (BioGRID) [PMID 21832049]; BNIP3L (IntAct/BioGRID) [PMID 21900206]; CCT2 (IntAct/BioGRID) [PMID 28514442, 33961781]; CCT3 (IntAct/BioGRID) [PMID 26186194, 28514442, 33961781]; CCT5 (BioGRID) [PMID 19376773]; CCT6A (BioGRID) [PMID 33961781]; CCT6B (BioGRID) [PMID 26186194]; CCT7 (IntAct/BioGRID) [PMID 28514442]; CDKN1A (IntAct/BioGRID) [PMID 21900206]; COPS5 (IntAct/BioGRID) [PMID 26186194, 28514442, 33961781]; CSNK2B (IntAct/BioGRID) [PMID 21900206]; CTBP1 (BioGRID) [PMID 36688959]; CUL4A (BioGRID) [PMID 25982117]; DNAJC7 (IntAct) [PMID 25036637]; DRD2 (BioGRID) [PMID 25162404]; E2F2 (IntAct/BioGRID) [PMID 21988832]; EIF3J (IntAct/HPRD) [PMID 16169070]; ELAVL1 (BioGRID) [PMID 19322201]; FKBP8 (BioGRID) [PMID 35271311]; FOXK2 (BioGRID) [PMID 33961781]; GNB1 (BioGRID) [PMID 35271311]; GNG13 (BioGRID/HPRD) [PMID 11675383, 12606627]; GNG2 (BioGRID/HPRD) [PMID 8636150, 10339615, 12606627, 16301321, 19376773, 33961781].
GNB5 interacts with GNG3 (BioGRID/HPRD) [PMID 8636150, 12606627]; GNG4 (BioGRID/HPRD) [PMID 8636150]; GNG5 (BioGRID/HPRD) [PMID 8636150, 33961781]; GNG7 (IntAct/BioGRID) [PMID 8636150, 25241761]; GNG8 (BioGRID) [PMID 33961781]; GNGT1 (HPRD) [PMID 8636150]; KAT5 (IntAct) [PMID 32814053]; LMO3 (IntAct) [PMID 32814053]; MCM2 (IntAct/BioGRID/HPRD) [PMID 16169070]; MLF1 (IntAct) [PMID 25036637]; MLF2 (IntAct) [PMID 25036637]; MTOR (BioGRID) [PMID 24462769]; MVD (IntAct/BioGRID/HPRD) [PMID 16169070]; NR6A1 (IntAct/HPRD) [PMID 16169070]; NUDC (IntAct) [PMID 25036637]; OLFM2 (IntAct) [PMID 16169070]; PDCL (IntAct/BioGRID) [PMID 19376773, 26186194, 28514442, 33961781]; PFDN2 (IntAct) [PMID 25036637]; PFDN5 (IntAct/BioGRID) [PMID 25036637, 26186194, 33961781]; POLR2A (IntAct) [PMID 36841480]; PRPF40B (IntAct/BioGRID) [PMID 28514442, 33961781]; PSD (IntAct/HPRD) [PMID 16169070]; PSMD2 (IntAct) [PMID 25036637]; PSMD4 (IntAct/BioGRID) [PMID 21988832]; PTGES3L-AARSD1 (IntAct) [PMID 25036637].
GNB5 interacts with RGS11 (BioGRID/HPRD) [PMID 9789084, 10339615, 12606627]; RGS6 (IntAct/BioGRID/HPRD) [PMID 10339615, 10521509, 28514442, 33961781]; RGS7 (IntAct/BioGRID/HPRD) [PMID 9789084, 10051672, 10339615, 10521509, 19182865, 19376773 and 3 more]; RGS7BP (BioGRID) [PMID 16867977, 21511947]; RGS9 (IntAct/BioGRID/HPRD) [PMID 12119397, 21511947, 28514442, 33961781]; RPA1 (IntAct/BioGRID) [PMID 21988832]; SETDB1 (IntAct) [PMID 32814053]; STIP1 (IntAct) [PMID 25036637]; TCP1 (BioGRID) [PMID 26186194]; TRIM67 (BioGRID) [PMID 36215168]; TSC22D1 (IntAct/BioGRID) [PMID 21900206]; TUBA1B (HPRD) [PMID 8636150]; USP38 (BioGRID) [PMID 26186194]; YWHAG (IntAct) [PMID 32814053]; ZNF263 (HPRD) [PMID 16169070].
GNB5 is in a complex with GNAI1 (CORUM) [PMID 14734786, 25733868]; GNAS (CORUM) [PMID 14734786, 25733868]; GNG10 (CORUM) [PMID 25733868]; GNG11 (CORUM) [PMID 25733868]; GNG12 (CORUM) [PMID 25733868]; GNG13 (CORUM) [PMID 25733868]; GNG2 (CORUM) [PMID 25733868]; GNG3 (CORUM) [PMID 25733868]; GNG4 (CORUM) [PMID 25733868]; GNG5 (CORUM) [PMID 25733868]; GNG7 (CORUM) [PMID 25733868]; GNG8 (CORUM) [PMID 25733868]; GNGT1 (CORUM) [PMID 25733868].